vulval muscle
Pristionchus pacificus, WormBase anatomy annotations

muscle associated with hermaphrodite vulva.

Identifier: WBbt:0005821
Parent terms: is a hermaphrodite-specific; is a non-striated muscle; is a body muscle cell; part of egg-laying apparatus

Genes expressed here (1):
- Ppa-obi-1: WBPaper00045871
